Ragulator complex
Homo sapiens, Enrichr library Jensen COMPARTMENTS

Set type: proteins located in a subcellular compartment
Resource: http://compartments.jensenlab.org/

Genes (50):
AKT1S1, AXIN1, BORCS6, CABIN1, CCZ1, CCZ1B, CD46, CTNS, DDIT4, EFNA5, FLCN, GP1BB, HPX, LAMTOR1, LAMTOR3, LAMTOR4, LAMTOR5, LAPTM4B, LGALS3BP, MAFF, MAP2K1, MTOR, NPC1L1, NPRL2, NPRL3,
PIK3C3, PLD1, PLEKHF1, RAP1A, RAP1B, RHEB, RPTOR, RRAGA, RRAGB, RRAGC, SEC13, SEH1L, SERPINA6, SESN2, SLC36A1, SLC36A2, SLC38A2, SLC38A9, SLC3A2, SLC7A5, SNAP23, STX11, TRAPPC10, YWHAZ, ZNRF2
